Compound: alprazolam
Species: Homo sapiens
Database: DrugCentral

Targets (10):
- GABRB3 (gamma-aminobutyric acid type A receptor subunit beta3): positive allosteric modulator; mechanism of action; pEC50 7.921; ion channel
- PTAFR (platelet activating factor receptor): pKi 5.457; gpcr
- GABRA1 (gamma-aminobutyric acid type A receptor subunit alpha1): positive allosteric modulator; mechanism of action; pEC50 7.432; ion channel
- GABRA5 (gamma-aminobutyric acid type A receptor subunit alpha5): positive allosteric modulator; mechanism of action; pEC50 8; ion channel
- GABRA3 (gamma-aminobutyric acid type A receptor subunit alpha3): positive allosteric modulator; mechanism of action; pEC50 7.161; ion channel
- GABRB2 (gamma-aminobutyric acid type A receptor subunit beta2): positive allosteric modulator; mechanism of action; pEC50 7.432; ion channel
- BRD4 (bromodomain containing 4): pKd 5.61; unclassified
- CYP3A4 (cytochrome P450 family 3 subfamily A member 4): pKi 3.85; enzyme
- GABRG2 (gamma-aminobutyric acid type A receptor subunit gamma2): positive allosteric modulator; mechanism of action; pEC50 7.432; ion channel
- GABRA2 (gamma-aminobutyric acid type A receptor subunit alpha2): positive allosteric modulator; mechanism of action; pEC50 7.921; ion channel
